Organism: Drosophila melanogaster
Source: FlyBase phenotype annotations (phenotypic class, or the anatomical structure affected)

Genes whose perturbation gives this phenotype (1):
- gl (glass): gl<60j> PMID:17099895

Phenotype: DN1 neuron
DN (dorsal Period-expressing neuron of adult brain) whose cell body is located dorsal to the projections of the s-LNv Pdf neurons (FBbt:00003764). There are about 17 of these per cluster.
Identifier: FBbt:00003629
Synonyms: adult dorsal neuron 1; adult dorsal neuron-1; DN1
Parent terms: is a adult DN period neuron
Child terms with annotated genes: DN1p neuron (1)
